GO term: positive regulation of homophilic cell adhesion
Species: Gallus gallus
Database: Gene Ontology annotations
Description: Any process that activates or increases the frequency, rate or extent of homophilic cell adhesion.
Identifier: GO:1903387
Synonyms: up regulation of homophilic cell adhesion; up-regulation of homophilic cell adhesion; upregulation of homophilic cell adhesion
Parent terms: is a positive regulation of cell-cell adhesion; is a regulation of homophilic cell adhesion
Regulates: positively regulates homophilic cell-cell adhesion
Aspect: biological process
Evidence codes: IEA electronic annotation

Genes annotated directly (1):
- PTPN23 (protein tyrosine phosphatase, non-receptor type 23): involved in, IEA
